Organism: Homo sapiens
Source: miEAA, NPInter mature

microRNAs (78):
hsa-miR-101-3p, hsa-miR-106a-3p, hsa-miR-106b-3p, hsa-miR-1236-3p, hsa-miR-1253, hsa-miR-130a-3p, hsa-miR-130b-3p, hsa-miR-141-3p, hsa-miR-142-3p, hsa-miR-146a-3p, hsa-miR-148a-3p, hsa-miR-148b-3p, hsa-miR-152-3p, hsa-miR-17-3p, hsa-miR-193b-3p, hsa-miR-19a-3p, hsa-miR-19b-1-5p, hsa-miR-19b-2-5p, hsa-miR-2052, hsa-miR-2054, hsa-miR-20a-3p, hsa-miR-20b-3p, hsa-miR-223-3p, hsa-miR-296-3p, hsa-miR-301a-3p,
hsa-miR-301b-3p, hsa-miR-302a-3p, hsa-miR-302b-3p, hsa-miR-302c-3p, hsa-miR-302d-3p, hsa-miR-302e, hsa-miR-3174, hsa-miR-3179, hsa-miR-3189-3p, hsa-miR-3202, hsa-miR-335-3p, hsa-miR-33a-3p, hsa-miR-372-3p, hsa-miR-373-3p, hsa-miR-409-3p, hsa-miR-4269, hsa-miR-4295, hsa-miR-4307, hsa-miR-432-3p, hsa-miR-454-3p, hsa-miR-490-3p, hsa-miR-502-3p, hsa-miR-508-3p, hsa-miR-514a-3p, hsa-miR-514b-3p,
hsa-miR-517b-3p, hsa-miR-519a-3p, hsa-miR-519b-3p, hsa-miR-519c-3p, hsa-miR-519d-3p, hsa-miR-520a-3p, hsa-miR-520b-3p, hsa-miR-520c-3p, hsa-miR-520d-3p, hsa-miR-520e-3p, hsa-miR-520g-3p, hsa-miR-520h, hsa-miR-526b-3p, hsa-miR-542-3p, hsa-miR-548c-3p, hsa-miR-548t-5p, hsa-miR-554, hsa-miR-579-3p, hsa-miR-582-3p, hsa-miR-602, hsa-miR-649, hsa-miR-877-3p, hsa-miR-888-3p, hsa-miR-890, hsa-miR-9-3p,
hsa-miR-93-3p, hsa-miR-936, hsa-miR-96-3p

microRNA set: TAOK3
